TG(14:1(9Z)/22:6(4Z,7Z,10Z,13Z,16Z,19Z)/22:6(4Z,7Z,10Z,13Z,16Z,19Z))
Homo sapiens, Harmonizome dataset HMDB Metabolites of Enzymes

Link: http://www.hmdb.ca/metabolites/HMDB48389
Set type: metabolite
Association: protein-metabolite associations by manual literature curation
Measurement: association by literature curation

Genes (34):
- APOA5 (apolipoprotein A5)
- CPT2 (carnitine palmitoyltransferase 2)
- SLC27A1 (solute carrier family 27 member 1)
- CPT1B (carnitine palmitoyltransferase 1B)
- CES1 (carboxylesterase 1)
- APOC3 (apolipoprotein C3)
- MOGAT3 (monoacylglycerol O-acyltransferase 3)
- MOGAT1 (monoacylglycerol O-acyltransferase 1)
- APOA4 (apolipoprotein A4)
- APOB (apolipoprotein B)
- MGLL (monoglyceride lipase)
- LIPA (lipase A, lysosomal acid type)
- APOA1 (apolipoprotein A1)
- CEL (carboxyl ester lipase)
- P4HB (prolyl 4-hydroxylase subunit beta)
- CETP (cholesteryl ester transfer protein)
- APOE (apolipoprotein E)
- PLB1 (phospholipase B1)
- DGAT1 (diacylglycerol O-acyltransferase 1)
- LIPF (lipase F, gastric type)
- LIPC (lipase C, hepatic type)
- CD36 (CD36 molecule (CD36 blood group))
- LIPG (lipase G, endothelial type)
- PNLIPRP1 (pancreatic lipase related protein 1)
- DGAT2 (diacylglycerol O-acyltransferase 2)
- MTTP (microsomal triglyceride transfer protein)
- PNLIP (pancreatic lipase)
- LIPE (lipase E, hormone sensitive type)
- CPT1A (carnitine palmitoyltransferase 1A)
- MOGAT2 (monoacylglycerol O-acyltransferase 2)
- PNPLA3 (patatin like domain 3, 1-acylglycerol-3-phosphate O-acyltransferase)
- LPL (lipoprotein lipase)
- PNPLA4 (patatin like domain 4, phospholipase and triacylglycerol lipase)
- PNLIPRP2 (pancreatic lipase related protein 2 (gene/pseudogene))
